# cardiac muscle thin filament assembly (GO:0071691)

Organism: Danio rerio
Source: FishEnrichr library GO Biological Process GeneRIF Predicted zscore
Set type: genes predicted for the term from their co-expression with genes already linked to it

Genes (67):
- myo1cb (myosin Ic, paralog b)
- foxo4 (forkhead box O4)
- macf1a (microtubule actin crosslinking factor 1a)
- myo18aa (myosin XVIIIAa)
- myh10 (myosin, heavy chain 10, non-muscle)
- gas6 (growth arrest specific 6)
- zeb1b (zinc finger E-box binding homeobox 1b)
- cap2 (cyclase associated actin cytoskeleton regulatory protein 2)
- uqcrb (ubiquinol-cytochrome c reductase binding protein)
- msrb3 (methionine sulfoxide reductase B3)
- hsp90aa1.1 (heat shock protein 90 alpha family class A member 1, tandem duplicate 1)
- nppb (natriuretic peptide B)
- mical2a (microtubule associated monooxygenase, calponin and LIM domain containing 2a)
- actn2b (actinin, alpha 2b)
- heg1 (heart development protein with EGF like domains 1)
- tgfb3 (transforming growth factor, beta 3)
- ldb3a (LIM domain binding 3a)
- tpm4a (tropomyosin 4a)
- popdc2 (popeye domain cAMP effector 2)
- tbx20 (T-box transcription factor 20)
- cdh2 (cadherin 2, type 1, N-cadherin (neuronal))
- cdh5 (cadherin 5)
- cav3 (caveolin 3)
- rock2a (rho-associated, coiled-coil containing protein kinase 2a)
- unc45b (unc-45 myosin chaperone B)
- kcnh6a (potassium voltage-gated channel subfamily H member 6a)
- vclb (vinculin b)
- avpr1aa (arginine vasopressin receptor 1Aa)
- gata5 (GATA binding protein 5)
- rbm24a (RNA binding motif protein 24a)
- stac3 (SH3 and cysteine rich domain 3)
- il6st (interleukin 6 cytokine family signal transduce)
- alcama (activated leukocyte cell adhesion molecule a)
- gapdh (glyceraldehyde-3-phosphate dehydrogenase)
- vdac2 (voltage-dependent anion channel 2)
- hspb11 (heat shock protein, alpha-crystallin-related, b11)
- dysf (dysferlin, limb girdle muscular dystrophy 2B (autosomal recessive))
- popdc1 (popeye domain cAMP effector 1)
- notch1b (notch receptor 1b)
- mcamb (melanoma cell adhesion molecule b)
- mustn1b (musculoskeletal, embryonic nuclear protein 1b)
- lrrc39 (leucine rich repeat containing 39)
- gata4 (GATA binding protein 4)
- nppa (natriuretic peptide A)
- nkx2-5 (NK2 homeobox 5)
- cav1 (caveolin 1)
- smad1 (SMAD family member 1)
- dtnba (dystrobrevin, beta a)
- mef2ca (myocyte enhancer factor 2ca)
- myo18ab (myosin XVIIIA b)
- pgk1 (phosphoglycerate kinase 1)
- actc2 (actin, alpha, cardiac muscle 2)
- dlst (dihydrolipoamide S-succinyltransferase)
- rnf207b (ring finger protein 207b)
- tbx5a (T-box transcription factor 5a)
- chrnd (cholinergic receptor nicotinic delta subunit)
- hspb7 (heat shock protein family B (small) member 7)
- meis1b (Meis homeobox 1 b)
- bmp10 (bone morphogenetic protein 10)
- eng (endoglin)
- jam3b (junctional adhesion molecule 3b)
- ppp2r3a (protein phosphatase 2, regulatory subunit B'', alpha)
- trim63a (tripartite motif containing 63a)
- dusp6 (dual specificity phosphatase 6)
- atp1a2a (ATPase Na+/K+ transporting subunit alpha 2a)
- smyd1b (SET and MYND domain containing 1b)
- tgfb2 (transforming growth factor, beta 2)
